Organism: Homo sapiens
Source: Harmonizome dataset dbGAP Gene-Trait Associations
Set type: trait
Association: gene-trait associations curated from genetic association studies
Measurement: genetic association by data aggregation from genome-wide association and other genetic association studies

Genes (13):
CDK10, AFG3L1P, PIGU, TYR, FLACC1, PLA2G6, MX2, ATM, MTAP, CLPTM1L, PARP1, SLC45A2, ANXA9

Gene set: Melanoma
A malignant neoplasm derived from cells that are capable of forming melanin, which may occur in the skin of any part of the body, in the eye, or, rarely, in the mucous membranes of the genitalia, anus, oral cavity, or other sites. It occurs mostly in adults and may originate de novo or from a pigmented nevus or malignant lentigo. Melanomas frequently metastasize widely, and the regional lymph nodes, liver, lungs, and brain are likely to be involved. The incidence of malignant skin melanomas is rising rapidly in all parts of the world. (Stedman, 25th ed; from Rook et al., Textbook of Dermatology, 4th ed, p2445). A malignant, usually aggressive tumor composed of atypical, neoplastic melanocytes. Most often, melanomas arise in the skin (cutaneous melanomas) and include the following histologic subtypes: superficial spreading melanoma, nodular melanoma, acral lentiginous melanoma, and lentigo maligna melanoma. Cutaneous melanomas may arise from acquired or congenital melanocytic or dysplastic nevi. Melanomas may also arise in other anatomic sites including the gastrointestinal system, eye, urinary tract, and reproductive system. Melanomas frequently metastasize to lymph nodes, liver, lungs, and brain. (Experimental Factor Ontology, EFO_0000756)
